# UACC-893

Organism: Homo sapiens
Source: Harmonizome dataset COSMIC Cell Line Gene CNV Profiles
Set type: cell line
Association: gene-cell line associations by copy number variation of gene across cell lines
Measurement: copy number variation by microarray

High copy number (54):
- MIR4738 (microRNA 4738)
- CASKIN2 (CASK interacting protein 2)
- TSEN54 (tRNA splicing endonuclease subunit 54)
- ITGB4 (integrin subunit beta 4)
- H3-3B (H3.3 histone B)
- GALK1 (galactokinase 1)
- SAP30BP (SAP30 binding protein)
- UNC13D (unc-13 homolog D)
- WBP2 (WW domain binding protein 2)
- LLGL2 (LLGL scribble cell polarity complex component 2)
- ACOX1 (acyl-CoA oxidase 1)
- SMIM5 (small integral membrane protein 5)
- TRIM47 (tripartite motif containing 47)
- EVPL (envoplakin)
- MRPL38 (mitochondrial ribosomal protein L38)
- FBF1 (Fas binding factor 1)
- RECQL5 (RecQ like helicase 5)
- CDK3 (cyclin dependent kinase 3)
- ERLN (endoregulin)
- UNK (unk zinc finger)
- MYO15B (myosin XVB)
- TRIM65 (tripartite motif containing 65)
- CDC6 (cell division cycle 6)
- RARA (retinoic acid receptor alpha)
- WIPF2 (WAS/WASL interacting protein family member 2)
- MSL1 (MSL complex subunit 1)
- RAPGEFL1 (Rap guanine nucleotide exchange factor like 1)
- CASC3 (CASC3 exon junction complex subunit)
- NR1D1 (nuclear receptor subfamily 1 group D member 1)
- THRA (thyroid hormone receptor alpha)
- MED24 (mediator complex subunit 24)
- SNORD124 (small nucleolar RNA, C/D box 124)
- PSMD3 (proteasome 26S subunit, non-ATPase 3)
- FBXL20 (F-box and leucine rich repeat protein 20)
- MED1 (mediator complex subunit 1)
- CSF3 (colony stimulating factor 3)
- LRRC3C (leucine rich repeat containing 3C)
- GSDMA (gasdermin A)
- ORMDL3 (ORMDL sphingolipid biosynthesis regulator 3)
- GSDMB (gasdermin B)
- CDK12 (cyclin dependent kinase 12)
- ZPBP2 (zona pellucida binding protein 2)
- NEUROD2 (neuronal differentiation 2)
- PPP1R1B (protein phosphatase 1 regulatory inhibitor subunit 1B)
- STARD3 (StAR related lipid transfer domain containing 3)
- PNMT (phenylethanolamine N-methyltransferase)
- TCAP (titin-cap)
- GRB7 (growth factor receptor bound protein 7)
- MIEN1 (migration and invasion enhancer 1)
- MIR4728 (microRNA 4728)
- PGAP3 (post-GPI attachment to proteins phospholipase 3)
- ERBB2 (erb-b2 receptor tyrosine kinase 2)
- IKZF3 (IKAROS family zinc finger 3)
- TMEM94 (transmembrane protein 94)

Low copy number (13):
- SMARCC1 (SWI/SNF related BAF chromatin remodeling complex subunit C1)
- DHX30 (DExH-box helicase 30)
- DOCK5 (dedicator of cytokinesis 5)
- CDCA2 (cell division cycle associated 2)
- KCTD9 (potassium channel tetramerization domain containing 9)
- GNRH1 (gonadotropin releasing hormone 1)
- PPP2R2A (protein phosphatase 2 regulatory subunit Balpha)
- BZW2 (basic leucine zipper and W2 domains 2)
- PSMC6 (proteasome 26S subunit, ATPase 6)
- ERO1A (endoplasmic reticulum oxidoreductase 1 alpha)
- PLXNB2 (plexin B2)
- PPP6R2 (protein phosphatase 6 regulatory subunit 2)
- DENND6B (DENN domain containing 6B)
